Organism: Caenorhabditis elegans
Source: WormEnrichr library Anatomic Associations WormBase 2018
Set type: genes associated with an anatomical structure

Genes (75):
sru-38 efn-2 srab-16 C33A12.4 dyf-11 srab-1 kin-29 mks-5 inx-19 nlp-3 nlp-9 dsc-1 K07C11.10 tax-2 ttx-7 str-220 sox-2 str-163 oig-8 Y55D5A.1 srab-4 arrd-4 lim-4 cank-26 nhr-67
selt-1.2 ser-6 str-44 hda-4 arr-1 gpc-1 gpa-6 tbx-2 unc-17 egl-30 cho-1 odr-8 tbb-4 srsx-3 pnc-1 npr-5 rgs-3 kap-1 nphp-1 lin-4 osm-3 ser-5 srab-24 aho-3 ift-81
myrf-1 odr-3 ceh-37 odr-1 dgk-3 glna-3 tub-1 unc-9 ncs-1 wrk-1 lst-1 mef-2 daf-25 daf-11 pef-1 fkh-2 cng-3 selt-1.1 odr-4 srd-23 mir-124 trpa-1 dkf-1 str-1 kqt-3

Gene list: AWB(WBbt:0005671)
